microRNA set: GO0009750 response to fructose stimulus
Species: Homo sapiens
Database: miEAA, miRWalk GO mature

microRNAs (28):
hsa-miR-101-3p, hsa-miR-100-5p, hsa-miR-484, hsa-miR-99a-5p, hsa-miR-27a-3p, hsa-let-7a-5p, hsa-miR-335-5p, hsa-miR-744-5p, hsa-miR-155-5p, hsa-miR-132-3p, hsa-miR-16-5p, hsa-let-7b-5p, hsa-miR-3934-5p, hsa-miR-21-5p, hsa-miR-320a-3p, hsa-miR-296-3p, hsa-miR-17-5p, hsa-miR-652-3p, hsa-miR-124-3p, hsa-let-7c-5p, hsa-miR-378a-3p, hsa-miR-137-3p, hsa-miR-181a-5p, hsa-miR-128-3p, hsa-miR-143-3p,
hsa-miR-375-3p, hsa-miR-26b-5p, hsa-miR-1908-5p
